VAC14 (Homo sapiens): relations recorded in curated interaction databases

VAC14 interacts with ABHD11 (IntAct/BioGRID) [PMID 32296183]; ACSS1 (IntAct/BioGRID) [PMID 25416956, 32296183]; ACTMAP (IntAct/BioGRID) [PMID 32296183]; AGTR1 (IntAct/BioGRID) [PMID 28298427]; AMT (IntAct/BioGRID) [PMID 32296183]; ANK1 (IntAct/BioGRID) [PMID 28514442, 33961781]; APEX1 (BioGRID) [PMID 28986522]; APP (BioGRID) [PMID 21832049, 26125944]; ARHGAP24 (BioGRID) [PMID 36168627]; ARID5A (IntAct/BioGRID) [PMID 32296183]; ARL13B (BioGRID) [PMID 26186194]; ARSL (BioGRID) [PMID 33961781]; ASB13 (IntAct/BioGRID) [PMID 25416956, 29892012, 32296183]; ATG9A (BioGRID) [PMID 34369648]; ATP1A3 (IntAct) [PMID 32814053]; ATP2B2 (IntAct/BioGRID) [PMID 28514442, 33961781]; ATP2B4 (IntAct/BioGRID) [PMID 28514442, 33961781]; BAP1 (BioGRID) [PMID 35446349]; BCL2L1 (BioGRID) [PMID 26871637]; BHLHE40 (IntAct/BioGRID) [PMID 25416956, 32296183]; BSG (BioGRID) [PMID 26186194]; C11orf54 (IntAct/BioGRID) [PMID 25416956, 29892012, 32296183]; C2CD6 (IntAct/BioGRID) [PMID 32296183]; C4orf33 (IntAct/BioGRID) [PMID 25416956, 29892012, 31515488, 32296183]; CABP2 (BioGRID) [PMID 33961781].
VAC14 interacts with CASP1 (IntAct/BioGRID) [PMID 25416956, 29892012, 32296183]; CCDC103 (IntAct/BioGRID) [PMID 25416956, 29892012, 31515488, 32296183]; CCT3 (BioGRID) [PMID 35831314]; CD209 (IntAct/BioGRID) [PMID 25416956, 29892012, 32296183]; CD274 (BioGRID) [PMID 26186194]; CD80 (BioGRID) [PMID 33961781]; CDK5RAP2 (IntAct) [PMID 35709258]; CDRT4 (IntAct/BioGRID) [PMID 25416956, 29892012, 32296183]; CFTR (IntAct) [PMID 36012204]; CLCN7 (IntAct/BioGRID) [PMID 28514442, 33961781]; CNTN2 (HPRD) [PMID 16767081]; COL8A1 (IntAct/BioGRID) [PMID 25416956, 29892012, 32296183]; COMTD1 (BioGRID) [PMID 33961781]; CRK (IntAct/BioGRID) [PMID 25814554]; CRYBA1 (IntAct/BioGRID) [PMID 32296183]; CRYBA2 (IntAct/BioGRID) [PMID 32296183]; CUL3 (BioGRID) [PMID 35563538]; CUL4A (BioGRID) [PMID 32235678]; CYTH2 (BioGRID) [PMID 33961781]; DDAH2 (IntAct/BioGRID) [PMID 25416956, 29892012]; DDRGK1 (BioGRID) [PMID 32807901]; DHODH (IntAct/BioGRID) [PMID 28514442, 33961781]; DOCK7 (IntAct) [PMID 29187380]; DPH1 (BioGRID) [PMID 33961781]; EEF1AKMT3 (IntAct/BioGRID) [PMID 32296183].
VAC14 interacts with EGFR (BioGRID) [PMID 23956138]; EGLN3 (BioGRID) [PMID 26972000]; EHHADH (IntAct/BioGRID) [PMID 32296183]; EIF2S1 (IntAct/BioGRID) [PMID 32296183]; EIF4A2 (IntAct/BioGRID) [PMID 17353931]; EIF6 (IntAct/BioGRID) [PMID 32296183]; EP300 (BioGRID) [PMID 33742100]; ERGIC2 (IntAct/BioGRID) [PMID 28514442, 33961781]; ERGIC3 (IntAct/BioGRID) [PMID 28514442, 33961781]; ESR2 (BioGRID) [PMID 29509190]; FAM234A (BioGRID) [PMID 33961781]; FAM50B (IntAct/BioGRID) [PMID 32296183]; FIG4 (IntAct/BioGRID) [PMID 19037259, 26186194, 28514442, 32296183, 33961781]; FNDC3B (IntAct/BioGRID) [PMID 25416956, 29892012]; GABPB2 (IntAct/BioGRID) [PMID 32296183]; GALT (BioGRID) [PMID 26871637]; GINS3 (IntAct/BioGRID) [PMID 26871637, 32296183]; GLIS2 (IntAct/BioGRID) [PMID 32296183]; GNAI2 (BioGRID) [PMID 26186194]; GNB1 (IntAct/BioGRID) [PMID 32296183]; GPR17 (BioGRID) [PMID 33961781]; GTF3C2 (IntAct/BioGRID) [PMID 32296183]; HCST (BioGRID) [PMID 33961781]; HDHD3 (IntAct/BioGRID) [PMID 32296183]; HNF1B (IntAct/BioGRID) [PMID 32296183].
VAC14 interacts with HNRNPLL (BioGRID) [PMID 26871637]; HS2ST1 (BioGRID) [PMID 33961781]; HSCB (IntAct/BioGRID) [PMID 28380382]; HTT (IntAct) [PMID 32814053]; IFITM1 (BioGRID) [PMID 34709727]; IFITM3 (BioGRID) [PMID 34709727]; INAVA (BioGRID) [PMID 33961781]; INTS11 (IntAct/BioGRID) [PMID 32296183]; JMJD7 (IntAct/BioGRID) [PMID 25416956]; KHDC1 (BioGRID) [PMID 32296183]; KRBOX5 (IntAct/BioGRID) [PMID 32296183]; KRT82 (IntAct/BioGRID) [PMID 32296183]; KRTAP15-1 (IntAct/BioGRID) [PMID 32296183]; KRTAP19-3 (IntAct/BioGRID) [PMID 32296183]; KRTAP19-5 (IntAct/BioGRID) [PMID 25416956, 32296183]; KRTAP19-7 (IntAct/BioGRID) [PMID 25416956, 32296183]; KRTAP6-1 (IntAct/BioGRID) [PMID 32296183]; KRTAP6-2 (IntAct/BioGRID) [PMID 32296183]; KYAT1 (IntAct/BioGRID) [PMID 25416956, 29892012]; LAMP2 (BioGRID) [PMID 34079125]; LASP1 (IntAct/BioGRID) [PMID 32296183]; LINC00518 (IntAct/BioGRID) [PMID 25416956]; LMBR1L (BioGRID) [PMID 31073040]; LNPK (IntAct/BioGRID) [PMID 28514442]; LPAL2 (IntAct/BioGRID) [PMID 25416956].
VAC14 interacts with LSM4 (BioGRID) [PMID 22939629]; MAVS (IntAct/BioGRID) [PMID 28514442, 33961781]; MBLAC1 (BioGRID) [PMID 32296183]; ME1 (IntAct/BioGRID) [PMID 28514442]; MEOX2 (BioGRID) [PMID 32296183]; METTL15 (IntAct/BioGRID) [PMID 32296183]; MFSD4A (BioGRID) [PMID 33961781]; MGAT5B (IntAct/BioGRID) [PMID 25416956, 29892012, 32296183]; MGST3 (BioGRID) [PMID 33961781]; MICA (BioGRID) [PMID 26186194]; MPPED2 (IntAct/BioGRID) [PMID 25416956, 32296183]; MPZL1 (IntAct/BioGRID) [PMID 28514442]; MTCH2 (IntAct/BioGRID) [PMID 28514442, 33961781]; MTMR9 (IntAct/BioGRID) [PMID 25416956]; MVP (BioGRID) [PMID 24722188]; MYOZ1 (IntAct/BioGRID) [PMID 32296183]; NBEAL2 (IntAct) [PMID 29187380]; NDUFAB1 (IntAct/BioGRID) [PMID 32296183]; NEURL4 (IntAct/BioGRID) [PMID 22261722, 29426014]; NGB (IntAct/BioGRID) [PMID 25416956, 32296183]; NHLRC2 (BioGRID) [PMID 31594818]; NOS1 (IntAct/HPRD) [PMID 17161399]; NPTN (BioGRID) [PMID 33961781]; NTAQ1 (IntAct/BioGRID) [PMID 25416956, 29892012, 31515488]; NTRK1 (BioGRID) [PMID 25921289].
VAC14 interacts with NUDT19 (BioGRID) [PMID 33961781]; OIT3 (IntAct/BioGRID) [PMID 32296183]; OMA1 (BioGRID) [PMID 33961781]; OTOS (IntAct/BioGRID) [PMID 32296183]; PACC1 (BioGRID) [PMID 33961781]; PARP16 (BioGRID) [PMID 26186194]; PBLD (IntAct/BioGRID) [PMID 32296183]; PCMTD2 (BioGRID) [PMID 25416956]; PDE4DIP (IntAct/BioGRID) [PMID 25416956, 29892012]; PECAM1 (IntAct) [PMID 32814053]; PELI1 (IntAct/BioGRID) [PMID 25416956]; PFAS (BioGRID) [PMID 26344197]; PHF1 (IntAct/BioGRID) [PMID 25416956]; PHKA1 (BioGRID) [PMID 22939629]; PHYKPL (IntAct/BioGRID) [PMID 25416956, 29892012]; PIGS (BioGRID) [PMID 33961781]; PIKFYVE (IntAct/BioGRID) [PMID 19037259, 25416956, 28514442, 29892012, 33961781]; PLEKHA4 (BioGRID) [PMID 31091453]; PPIP5K1 (BioGRID) [PMID 22939629]; PPIP5K2 (BioGRID) [PMID 22939629]; PPP2CA (IntAct/BioGRID) [PMID 25416956, 32296183]; PPP6C (IntAct/BioGRID) [PMID 32296183]; PRADC1 (IntAct/BioGRID) [PMID 25416956]; PRAF2 (IntAct/BioGRID) [PMID 28514442]; PRKN (BioGRID) [PMID 35509820].
VAC14 interacts with PRR13 (IntAct/BioGRID) [PMID 25416956, 32296183]; PRR20A (BioGRID) [PMID 25416956, 32296183]; PRR20B (BioGRID) [PMID 25416956, 32296183]; PRR20C (IntAct/BioGRID) [PMID 25416956, 32296183]; PRR20D (IntAct/BioGRID) [PMID 25416956, 32296183]; PRR20E (BioGRID) [PMID 25416956, 32296183]; PTCH1 (BioGRID) [PMID 26885983]; QKI (IntAct/BioGRID) [PMID 28514442, 33961781]; RAB21 (IntAct/BioGRID) [PMID 28514442]; RAB7A (BioGRID) [PMID 34432599]; RAB9A (BioGRID) [PMID 34079125]; RBFOX2 (IntAct/BioGRID) [PMID 25416956, 29892012]; RHBDL1 (IntAct/BioGRID) [PMID 32296183]; RHOQ (BioGRID) [PMID 31871319]; RHOXF2 (IntAct/BioGRID) [PMID 25416956, 32296183]; RIPPLY1 (IntAct/BioGRID) [PMID 32296183]; RNASEH2C (IntAct/BioGRID) [PMID 32296183]; RSKR (IntAct/BioGRID) [PMID 32296183]; SEC16A (IntAct) [PMID 29187380]; SIGLEC5 (IntAct/BioGRID) [PMID 25416956, 32296183]; SLC26A6 (IntAct/BioGRID) [PMID 28514442]; SLC27A2 (BioGRID) [PMID 33961781]; SLMAP (IntAct/BioGRID) [PMID 28514442]; SMUG1 (IntAct/BioGRID) [PMID 25416956, 29892012, 32296183]; SNF8 (IntAct/BioGRID) [PMID 25416956, 29892012].
VAC14 interacts with SPMIP9 (IntAct/BioGRID) [PMID 32296183]; SPRYD7 (IntAct/BioGRID) [PMID 25416956, 29892012, 32296183]; SRPK2 (BioGRID) [PMID 26167880]; STING1 (IntAct) [PMID 29251827]; TCEANC (IntAct/BioGRID) [PMID 25416956, 32296183]; TDP1 (IntAct) [PMID 32814053]; TFRC (BioGRID) [PMID 34709727]; TGOLN2 (BioGRID) [PMID 35696571]; TMBIM6 (BioGRID) [PMID 33961781]; TMEM43 (BioGRID) [PMID 33961781]; TOP2A (BioGRID) [PMID 35271311]; TOP3B (BioGRID) [PMID 35748872]; TP53BP1 (IntAct/BioGRID) [PMID 25416956, 32296183]; TPST2 (BioGRID) [PMID 33961781]; TRIM55 (IntAct/BioGRID) [PMID 31391242]; TRIM63 (BioGRID) [PMID 31391242]; TRIM67 (BioGRID) [PMID 36215168]; TSPAN8 (BioGRID) [PMID 33961781]; TUBA8 (BioGRID) [PMID 32296183]; UFSP1 (IntAct/BioGRID) [PMID 32296183]; VAMP3 (IntAct/BioGRID) [PMID 28514442]; VENTX (IntAct/BioGRID) [PMID 32296183]; VHLL (IntAct/BioGRID) [PMID 32296183]; VIM (IntAct) [PMID 32814053]; WDR83 (IntAct/BioGRID) [PMID 32296183].
VAC14 interacts with WRAP53 (IntAct/BioGRID) [PMID 32296183]; XPO1 (BioGRID) [PMID 26673895]; ZBTB49 (IntAct/BioGRID) [PMID 32296183]; ZCWPW1 (BioGRID) [PMID 26871637]; ZMPSTE24 (IntAct/BioGRID) [PMID 28514442, 33961781]; ZNF34 (IntAct/BioGRID) [PMID 25416956, 29892012, 32296183].
VAC14 is in a complex with FIG4 (CORUM) [PMID 18950639].